microRNA set: DAGLB
Species: Homo sapiens
Database: miEAA, NPInter mature

microRNAs (1):
- hsa-miR-186-3p
